# postcentral gyrus, left, superior lateral aspect of gyrus

Organism: Homo sapiens
Source: Harmonizome dataset Allen Brain Atlas Adult Human Brain Tissue Gene Expression Profiles
Set type: tissue
Association: gene-tissue associations by differential expression of gene across tissues
Measurement: gene expression by microarray

High expression (218):
SACK1D, LYRM7, HES6, DPP8, CARS1, MORF4L1, FBXO16, SLC25A25, HEXIM1, SLC25A5, HPS1, CDKN2C, GABARAPL3, AARS1, BCL7B, FBXO33, NAA20, RFPL3, ARL3, PTGS1, TDO2, CDC123, TBCC, PEX14, SLC25A5P1,
ING1, EMC4, CHCHD4, METTL21C, TEX29, PNKD, PXDNL, AHSA1, COX4I1, PRMT5, PPA2, NDUFS2, CHAF1A, CAMK2G, SNX21, SAP30L, MRPL16, LOC100133150, COXFA4, LRRC20, STKLD1, ARL4D, CKAP5, CTSA, COPS7A,
NECAB3, VPS13D, MTIF2, HIGD1A, ABHD17AP4, TRIM41, MDH1, NIF3L1, PIP4K2C, DMRT3, ABCF2, UROD, MAP1A, LUZP1, CHRNA1, FH, CBX7, SDHB, TUBG2, FCRLB, UGP2, SLC25A26, RFX8, FAM168B, FES,
NDUFA8, CTAGE9, DPAGT1, NUDT9, GMPR2, ST3GAL3, NOMO2, FBXO9, PELI3, PJVK, SAP18, MAT2B, GABARAPL1, EMC1, TMEM183A, SNRNP25, ATP1A4, SKIDA1, ASPM, FAM89B, KIAA0232, LMOD3, DCLRE1A, NOMO1, COX7A1,
SLC39A14, HPF1, SLC6A8, MTFP1, GPR108, TM7SF3, FNDC4, SPARCL1, ATG5, EIF4H, CAMTA1, UBE2QL1, THYN1, DCK, DLD, ATG13, SPAG7, KIF16B, DET1, CTSL, MRPS22, HAUS7, IGFBP2, SGCG, SARS1,
TRMT2B, AIFM3, CCDC25, CDIP1, AMN1, PGD, RFPL1, DYNC2I1, HMG20A, NABP2, DPP4, COX5A, MMACHC, ANXA6, GSTT2, PFKP, TTLL12, GNA14, PHF23, PC, SLU7, AP1B1, ZNF25, PLEKHM2, ADO,
LOC644006, BCAS3, CTSD, DDX1, QARS, NDUFB9, CLPTM1, BECN1, GOLGA5, IER5, MTX1, PITRM1, EIF4E1B, PSMC3, PGK1, OCIAD2, PDXK, SRL, SNX17, TFIP11, ENOPH1, TVP23A, FGF12, PNMA6A, OXGR1,
KIF9, MCCC1, CIAPIN1, EI24, GET3, PSAP, ARMCX3, OR52K2, RILP, SERGEF, BMAL1, LAMB3, ACTR6, CTU2, USO1, LRP5L, TAX1BP1, UQCRC2, RB1CC1, ETV4, DCTN6, RPSAP52, DTX4, STAC2, GDPD1,
PRKAG1, CWC27, NME7, FBXW2, MYBBP1A, MTR, NDUFV2, RAB4B, ADORA1, NDUFB2, UQCRH, CCM2, GSDME, IQCB1, PEF1, LYPLA2, PGBD4, KCMF1

Low expression (268):
TMEM87B, PRMT6, H2BC13, ZNF808, H2BC7, TGFBI, NAMPT, PLXNA3, COL3A1, PDE5A, SLC35F5, H2BC9, SF3B4, AHNAK, MARCO, ETV2, H2BC6, CRYBG1, ZNF790, MFN1, PMS2P5, IFT20, H2BC17, H2BC14, H2BC10,
SDE2, IKZF5, BIRC6, PYGO2, COL1A1, PRPF40A, LIX1L, KHSRP, PAPOLA, BANF1, H2BC15, LOC100133211, MARCHF7, SFRP5, CPSF7, RAB8A, ECHDC3, H2BC3, PLEKHA8P1, SGPP1, ACAD10, GH1, MUSK, PLA2G12A, ZNF704,
SPRYD4, H2AB2, DDX6, H2BC11, H2AC11, KCNK13, CASP12, ZNF311, RIPK1, TOPORS, SPATA31E1, ANO10, IL1R1, NXN, ETV3, ZNF428, DCLRE1B, H2AC20, NFATC1, CCNT1, CHUK, ZNF471, GRTP1, ZNRF2, SYNRG,
DAND5, OGN, PIAS3, LOC644422, VRTN, PLEKHF2, ZNF229, KRTAP17-1, ZNF845, PGRMC2, LINC02908, SLC30A2, ZNF468, RBMS2, RLIM, LRRC61, H2BC26, GPRC5D, RAB23, LINC00471, TP53, EIF2B3, RBM6, H2BC5, POLR2L,
DBR1, SCT, PLD6, LGALS7, LEMD2, STIMATE, ATP1B2, AKR1B10, SGCA, TRHR, RFX1, S1PR1, FKBP6, C20orf204, SPDL1, FBH1, MARCHF8, MARVELD2, NDNF, ZBTB10, GTF2IRD2P1, ZNF33B, STT3B, ZBTB37, PKNOX1,
SEC61B, IFI27L2, TXLNA, TFPI2, STAT5B, KPNB1, EGF, SFMBT2, FOXD2, KLK12, ASCC3, HNRNPL, PRM3, TAB2, ETNK1, TRIM61, CADM1, ZMAT1, ONECUT1, PGM5-AS1, TACSTD2, VCF1, PABPC1, RRP7A, COL8A1,
MNX1, ZNF615, PDE3A, MTARC1, STARD7-AS1, MYL2, DCD, ZNF532, H2AC12, SCARF1, ZNF572, S100A4, TICAM2, SPATA6L, F11, ABL1, LOC391722, RPRD2, CIMAP1B, ATXN1L, MOB3A, ZNF264, RPN2, IRF2BPL, SLC52A2,
ZNF221, KDM2A, FYTTD1, IL26, LOC642852, LIG3, KDELR1, CROT, SALL4, FAM201B, SUPT20H, ZNF844, FBXL3, CCNA2, RECQL, MRE11, NKAIN4, EXOSC3, GABRQ, TPTEP1, NOTUM, PGM5, RNF38, ZNF462, CD99P1,
SUSD2, LRRC37B, EIF5A, TMEM238, LRRC72, ZNF683, FAAP24, DYNLT2, NANP, ZNF841, USP10, OBSCN, LCOR, HID1, EGLN1, ARID1A, RAVER2, ARGLU1, SP4, OS9, SMIM30, OOEP, H2BC4, TMTC3, ZNF69,
LHB, UCN3, CCDC166, LOC392264, ZNF518B, ARSB, MMGT1, LILRA3, LOC100287590, LUC7L, UBE2J1, SLC39A9, PFN4, DNAJC24, ITIH2, OBSCN-AS1, PLCB3, PNRC2, KRABD4, ZNF285, L3MBTL1, ADRA2B, SKP2, RNPS1P1, KRT34,
POM121C, ZNF701, TEAD1, TPM2, ZNF699, LTB4R2, MTRR, NCAPH, H2AC13, GLI1, UBA52, HHIPL1, THBS1, MXRA8, OR2T27, CSNK1D, N4BP1, IRAK2
